# PARETHOXYCAINE

Organism: Homo sapiens
Source: Probes & Drugs

Targets (4):
- SCN1A (sodium voltage-gated channel alpha subunit 1): biochemical pActivity 4.62
- SCN2A (sodium voltage-gated channel alpha subunit 2): biochemical pActivity 4.62
- SCN3A (sodium voltage-gated channel alpha subunit 3): biochemical pActivity 4.62
- LMNA (lamin A/C): biochemical pActivity 5.0
